Organism: Gallus gallus
Source: Gene Ontology annotations
Aspect: biological process
Evidence codes: IBA biological aspect of ancestor; IDA direct assay; IEA electronic annotation; IMP mutant phenotype; ISS sequence or structural similarity

Genes annotated directly (3):
- FGF8 (fibroblast growth factor 8): involved in, IDA PMID:9187149
- LHX1 (LIM homeobox 1): involved in, ISS
- SHH (sonic hedgehog): involved in, IMP PMID:11336495

Genes annotated directly: involved in, IEA (5):
DOP1B, ERBB4, LOC769000, SMAD2, ZIC3

Genes annotated directly: involved in, IBA (8):
RIPPLY3, CDX2, RIPPLY1, CDX4A, CDX1, MEIS1, RIPPLY2, MEIS2

Further genes annotated to more specific terms (15):
CHRD, COBL, LOC121107539, MESP1, MESP2, NRP2, PLD6, PTCH1, SMAD6, TASOR, TBX3, TDRD1, TDRD5, TDRD7, TDRKH

GO term: embryonic pattern specification
The process that results in the patterns of cell differentiation that will arise in an embryo.
Identifier: GO:0009880
Parent terms: is a pattern specification process; part of embryo development
Child terms with annotated genes: embryonic axis specification (15); somite specification (1); blastoderm segmentation (9)
